Organism: Mus musculus
Source: Mouse Genome Informatics, Mammalian Phenotype annotations of single-gene genotypes

Genes whose perturbation gives this phenotype (8):
- Elmod3 (ELMO/CED-12 domain containing 3): Elmod3<em1Jili>/Elmod3<em1Jili> PMID:31628468
- Gfi1 (growth factor independent 1 transcription repressor): Gfi1<tm1Tmo>/Gfi1<tm1Tmo> PMID:15254021
- Gpsm2 (G-protein signalling modulator 2 (AGS3-like, C. elegans)): Gpsm2<tm1.2Fuma>/Gpsm2<tm1.2Fuma> PMID:26662512
- Grxcr1 (glutaredoxin, cysteine rich 1): Grxcr1<pi>/Grxcr1<pi> PMID:11276175; Grxcr1<pi-3J>/Grxcr1<pi-3J> PMID:20137774
- Myo15a (myosin XVA): Myo15a<sh2>/Myo15a<sh2> PMID:26302205
- Pls1 (plastin 1 (I-isoform)): Pls1<tm1Fri>/Pls1<tm1Fri> PMID:25124451
- Rdx (radixin): Rdx<tm1Sts>/Rdx<tm1Sts> PMID:15314067
- Whrn (whirlin): Whrn<wi>/Whrn<wi> PMID:12124769; Whrn<wi>/Whrn<+> PMID:12124769; Whrn<wi>/Whrn<wi> PMID:27117407

Phenotype: short inner hair cell stereocilia
reduced length of the nonmotile, actin-filled specialized microvilli (stereocilia) which are normally arrayed on cochlear inner hair cells
Identifier: MP:0004536
Synonyms: decreased IHC stereocilia length; decreased inner hair cell stereocilia length; reduced IHC stereocilia length; short IHC stereocilia
Parent terms: is a short cochlear hair cell stereocilia; is a abnormal inner hair cell stereocilia length
